Gene list: ran
Organism: Homo sapiens
Source: Harmonizome dataset GeneRIF Biological Term Annotations
Set type: biological term
Association: gene-biological term associations from literature-supported statements describing functions of genes
Measurement: association by literature curation
RAN, member RAS oncogene family. RAN (ras-related nuclear protein) is a small GTP binding protein belonging to the RAS superfamily that is essential for the translocation of RNA and proteins through the nuclear pore complex. The RAN protein is also involved in control of DNA synthesis and cell cycle progression. Nuclear localization of RAN requires the presence of regulator of chromosome condensation 1 (RCC1). Mutations in RAN disrupt DNA synthesis. Because of its many functions, it is likely that RAN interacts with several other proteins. RAN regulates formation and organization of the microtubule network independently of its role in the nucleus-cytosol exchange of macromolecules. RAN could be a key signaling molecule regulating microtubule polymerization during mitosis. RCC1 generates a high local concentration of RAN-GTP around chromatin which, in turn, induces the local nucleation of microtubules. RAN is an androgen receptor (AR) coactivator that binds differentially with different lengths of polyglutamine within the androgen receptor. Polyglutamine repeat expansion in the AR is linked to Kennedy's disease (X-linked spinal and bulbar muscular atrophy). RAN coactivation of the AR diminishes with polyglutamine expansion within the AR, and this weak coactivation may lead to partial androgen insensitivity during the development of Kennedy's disease. [provided by RefSeq, Jul 2008] (NCBI Entrez Gene Database, 5901)

Genes (43):
BIRC5, C9orf72, CAPG, CKAP5, DICER1, DIS3, DROSHA, GNAS, KIF11, KPNA2, KPNB1, LMNA, MAD2L2, MIR203A, MIR21, MYC, NEK9, NME9, NUP153, NUP214, NUP62, NUP98, NUTF2, PIK3CB, PLK1,
RAN, RANBP1, RANBP10, RANBP2, RANBP3, RANGAP1, RCC1, SERPINA1, SNUPN, STAT3, TNPO1, TNPO2, TPX2, UBA7, UBE2I, VRK1, VRK2, XPO1
